methylenetetrahydrofolate reductase [NAD(P)H] activity
Aspergillus nidulans FGSC A4, Gene Ontology annotations

Catalysis of the reaction: (6S)-5-methyl-5,6,7,8-tetrahydrofolate + NAD(P)+ = (6R)-5,10-methylene-5,6,7,8-tetrahydrofolate + NAD(P)H + H+.

Identifier: GO:0004489
Synonyms: 5,10-methylenetetrahydrofolate reductase (FADH) activity; 5,10-methylenetetrahydrofolate reductase (FADH2) activity
Parent terms: is a oxidoreductase activity, acting on the CH-NH group of donors, NAD or NADP as acceptor
Aspect: molecular function
Evidence codes: IBA biological aspect of ancestor; IEA electronic annotation; IMP mutant phenotype

Genes annotated directly (2):
- ANIA_05883 (methylenetetrahydrofolate reductase (NAD(P)H) MET13): enables, IMP PMID:17257865; IBA; IEA
- ANIA_08215 (methylenetetrahydrofolate reductase (NAD(P)H) MET12): enables, IMP PMID:17257865; IBA; IEA
